Gene list: a-GAS2 (GAS2)
Species: Homo sapiens
Database: Harmonizome dataset NURSA Protein Complexes
Set type: protein complex
Association: protein-protein complex associations by identification of protein in complex recovered using IP-MS
Measurement: protein complex by immuno-precipitation followed by mass spectrometry

Genes (45):
- ACTC1 (actin alpha cardiac muscle 1)
- ACTG1 (actin gamma 1)
- ACTG2 (actin gamma 2, smooth muscle)
- ACTN4 (actinin alpha 4)
- AIMP1 (aminoacyl tRNA synthetase complex interacting multifunctional protein 1)
- CLTC (clathrin heavy chain)
- DARS1 (aspartyl-tRNA synthetase 1)
- DCD (dermcidin)
- EEF1A1 (eukaryotic translation elongation factor 1 alpha 1)
- EEF1A2 (eukaryotic translation elongation factor 1 alpha 2)
- EPRS1 (glutamyl-prolyl-tRNA synthetase 1)
- FGD3 (FYVE, RhoGEF and PH domain containing 3)
- FLNA (filamin A)
- FLNB (filamin B)
- HNRNPR (heterogeneous nuclear ribonucleoprotein R)
- HSP90AB1 (heat shock protein 90 alpha family class B member 1)
- HSPA1B (heat shock protein family A (Hsp70) member 1B)
- HSPA2 (heat shock protein family A (Hsp70) member 2)
- HSPA5 (heat shock protein family A (Hsp70) member 5)
- HSPA6 (heat shock protein family A (Hsp70) member 6)
- HSPA8 (heat shock protein family A (Hsp70) member 8)
- HSPB1 (heat shock protein family B (small) member 1)
- IARS1 (isoleucyl-tRNA synthetase 1)
- IQGAP1 (IQ motif containing GTPase activating protein 1)
- LARS1 (leucyl-tRNA synthetase 1)
- MCUB (mitochondrial calcium uniporter dominant negative subunit beta)
- MYH10 (myosin heavy chain 10)
- MYH11 (myosin heavy chain 11)
- MYH9 (myosin heavy chain 9)
- MYL12A (myosin light chain 12A)
- NUMA1 (nuclear mitotic apparatus protein 1)
- PCMT1 (protein-L-isoaspartate (D-aspartate) O-methyltransferase)
- PLEKHM1 (pleckstrin homology and RUN domain containing M1)
- PRTG (protogenin)
- RARS1 (arginyl-tRNA synthetase 1)
- RPS3 (ribosomal protein S3)
- ST8SIA2 (ST8 alpha-N-acetyl-neuraminide alpha-2,8-sialyltransferase 2)
- TPM3 (tropomyosin 3)
- TUBA3E (tubulin alpha 3e)
- TUBA4A (tubulin alpha 4a)
- TUBB (tubulin beta class I)
- TUBB2A (tubulin beta 2A class IIa)
- TUBB4B (tubulin beta 4B class IVb)
- TUBB6 (tubulin beta 6 class V)
- VIM (vimentin)
